# cerebellum formation

Organism: Homo sapiens
Source: Harmonizome dataset GO Biological Process Annotations 2015
Set type: biological process

The process that gives rise to the cerebellum. This process pertains to the initial formation of a structure from unspecified parts. The cerebellum is the portion of the brain in the back of the head between the cerebrum and the pons. The cerebellum controls balance for walking and standing, modulates the force and range of movement and is involved in the learning of motor skills. (Gene Ontology, GO_0021588)

Genes (1):
WNT1

Link: http://amigo.geneontology.org/amigo/term/GO:0021588
